# King Denborough syndrome

Organism: Xenopus tropicalis
Source: Alliance of Genome Resources disease annotations
Evidence codes: IEA electronic annotation

A myopathy that is characterized by distinctive facies, ptosis, downslanted palpebral fissures, widely spaced eyes, epicanthal folds, low-set ears, malar hypoplasia, micrognathia, high-arched palate, clinodactyly, single palmar crease, pectus excavatum, winging of the scapulae, lumbar lordosis, and mild thoracic scoliosis. Pathogenic variants in RYR1 have been found in some individuals with King-Denborough syndrome.

Associated genes (1):
- ryr1 (ryanodine receptor 1 (skeletal)): implicated via orthology, IEA based on RYR1 (Hsa)

Identifier: DOID:0080990
Synonyms: Anesthetic-induced malignant hyperpyrexia in children; King syndrome
Parent terms: is a autosomal dominant disease; is a syndrome; is a myopathy; is a malignant hyperthermia
